# ragopathy

Organism: Saccharomyces cerevisiae S288C
Source: Alliance of Genome Resources disease annotations
Evidence codes: IEA electronic annotation

A syndrome that has material basis in mutations in heterodimeric Ras-related small GTP-binding proteins (Rag-GTPases), which bind mTORC1 in an amino acid-dependent manner and serve as crucial regulators of its kinase activity towards various substrates.

Associated genes (1):
- GTR1 (Rag GTPase GTR1): implicated via orthology, IEA based on raga-1 (Cel)

Identifier: DOID:0061140
Parent terms: is a syndrome
